Human papillomavirus type 6b regulatory protein E2 (gene: E2)
Homo sapiens, Enrichr library Virus-Host PPI P-HIPSTer 2020

Set type: human proteins that interact, or are predicted to interact, with a virus or viral protein
Resource: http://phipster.org/

Genes (55):
STAT3 SUPT5H PCBP1 YWHAG SFN CDK2 YWHAE SBDS YWHAH LRRK2 GSK3B APP BAG3 BICC1 STAT1 HSP90AA1 CUL3 UBD VCAM1 YWHAQ EGFR PSMD1 MSN HNRNPA3 HSPA4
HNRNPK TRIM28 BRDT EP300 YWHAZ PFAS VARS1 CTNNB1 ATM SRC YWHAB ARHGEF4 RAD23B HSPA8 ESR1 SRSF1 B2M TERT SRSF5 BRCA1 GRB2 RPL24 CSNK2A1 PTBP1 UBC
CD8A HSPA5 TRIB3 FN1 ELAVL1
